Body ache
Homo sapiens, Human Phenotype Ontology gene annotations

Body ache is a complaint that is often used to denote vague symptoms of mild fatigue, lethargy, or dull aches. We will define it here to mean a dull and poorly localizable pain that is described by the affected individual to affect multiple joints or body parts or even the entire body.

Identifier: HP:0033047
Parent terms: is a Constitutional symptom

Genes with this phenotype in their diseases (1):
- WRN (WRN RecQ like helicase): Werner syndrome (OMIM:277700, 1/1)
